Set: awakening
Species: Homo sapiens
Database: Harmonizome dataset GeneRIF Biological Term Annotations
Set type: biological term
Association: gene-biological term associations from literature-supported statements describing functions of genes
Measurement: association by literature curation

Genes (10):
CHGA COMT CRP IL6 INHBB KISS1 KISS1R OPRM1 SLC6A4 TIMELESS
